# methotrexate pharmacodynamics pathway

Organism: Rattus norvegicus
Source: Rat Genome Database Pathway Ontology annotations
Evidence codes: ISO sequence orthology

The pathway of methotrexate-target interaction and of the biochemical or physiological responses to drug. The impact of MTX on cancer and rheumatoid arthritis is thought to arise through distinct mechanisms and pharmacodynamics pathways. Genetic variations can cause differences in the response of the organism to the drug.

Genes annotated directly: ISO from SMPDB (12):
- Aldh1l1 (aldehyde dehydrogenase 1 family, member L1)
- Dhfr (dihydrofolate reductase)
- Fpgs (folylpolyglutamate synthase)
- Ftcd (formimidoyltransferase cyclodeaminase)
- Ggh (gamma-glutamyl hydrolase)
- Mtfmt (mitochondrial methionyl-tRNA formyltransferase)
- Mthfd1 (methylenetetrahydrofolate dehydrogenase, cyclohydrolase and formyltetrahydrofolate synthetase 1)
- Mthfd1l (methylenetetrahydrofolate dehydrogenase (NADP+ dependent) 1-like)
- Mthfd2 (methylenetetrahydrofolate dehydrogenase (NADP+ dependent) 2, methenyltetrahydrofolate cyclohydrolase)
- Mthfr (methylenetetrahydrofolate reductase)
- Mthfs (methenyltetrahydrofolate synthetase)
- Slc46a1 (solute carrier family 46 member 1)

Identifier: PW:0000932
Parent terms: is a methotrexate drug pathway
